Human mastadenovirus A E3 CR1-alpha1
Homo sapiens, Enrichr library Virus-Host PPI P-HIPSTer 2020

Set type: human proteins that interact, or are predicted to interact, with a virus or viral protein
Resource: http://phipster.org/

Genes (196):
ADAMTSL1, ADGRA2, ADGRA3, ADRB2, ALPK2, ALPK3, ARHGEF11, ARHGEF4, ARRB2, ATM, B2M, BAG3, BRCA1, BTN3A2, BTNL10P, CD200R1, CD200R1L, CD300A, CD300C, CD300LD, CD300LG, CD4, CD8A, CEACAM16, CEACAM18,
CEACAM19, CEACAM21, CEACAM4, CHL1, CLMP, CNTN2, CRLF2, CRTAM, DCC, DIAPH1, DSCAM, DTX3, EGFR, ELAVL1, EP300, ESAM, EVL, EZR, FASLG, FCAMR, FCRLA, FGF10, FGF11, FGF12, FGF13,
FGF16, FGF17, FGF18, FGF2, FGF20, FGF22, FGF3, FGF4, FGF5, FGF6, FGF7, FGF8, FGFR1, FGFR2, FGFR4, FGFRL1, FLNA, FLT1, FLT4, FMNL1, FN1, FSCN2, GPA33, GRB2, HEPACAM,
HLA-A, HLA-B, HLA-C, HLA-DMA, HLA-DQB2, HLA-DRA, HLA-G, HMCN2, HSPG2, ICAM1, ICOS, IGDCC3, IGLON5, IGSF11, IGSF21, IGSF5, IGSF8, IL18BP, IL1R2, IL1RAPL1, ITGA4, ITPR1, JAM2, JAM3, KALRN,
KAZALD1, KDR, KIR3DS1, KIT, L1CAM, LILRB1, LILRB2, LILRB5, LINGO1, LRFN4, LRRC24, LSAMP, MEX3C, MFAP3, MFAP3L, MPZ, MPZL2, MUSK, MXRA8, MYBPC1, MYBPC2, MYBPC3, MYBPHL, MYLK, MYOM1,
MYOT, MYPN, NCR2, NEO1, NEXN, NPHS1, NPTN, NRG1, NRG2, OBSL1, PALLD, PAPLN, PDE4D, PDGFRB, PDGFRL, PFAS, PKD1, PRTG, PSG11, PSG2, PSMD4, PTPRD, PTPRF, PTPRQ, PTPRS,
PXDNL, RAPH1, ROBO2, ROR2, RYR3, SCN2B, SCN4B, SDF2L1, SIGLEC1, SIGLEC15, SIGLEC6, SIGLECL1, SIRPB2, SMAD3, SPEG, SRC, SRPK2, STAT1, STAT3, SUMO2, TAPBPL, TIMD4, TMEM81, TMIGD1, TP53,
TRA, TRB, TRBC2, TRBV12-3, TRDC, TREM2, TRGC1, TRGC2, TRGV3, TTN, UBC, UBD, UNC5A, UNC5C, VARS1, VCAM1, VCPIP1, VSIG10, VSTM2B, VSTM5, WASF1
